heparin cofactor II deficiency
Xenopus tropicalis, Alliance of Genome Resources disease annotations

A thrombophilia characterized by increased risk of thromboembolism that has material basis in heterozygous mutation in the HCF2 gene on chromosome 22q11.21.

Identifier: DOID:0111901
Synonyms: HCF 2 deficiency; HCF2 deficiency; HCF II deficiency; SERPIND1-RELATED CONDITION; susceptibility to thrombophilia due to heparin cofactor II deficiency; THPH10
Parent terms: is a autosomal dominant disease; is a thrombosis; is a thrombophilia
Evidence codes: IEA electronic annotation

Associated genes (1):
- serpind1 (serpin peptidase inhibitor, clade D (heparin cofactor), member 1): implicated via orthology, IEA based on SERPIND1 (Hsa)
